# 3',5'-cyclic-AMP phosphodiesterase activity

Organism: Bos taurus
Source: Gene Ontology annotations
Aspect: molecular function
Evidence codes: EXP inferred from experiment; IBA biological aspect of ancestor; IDA direct assay; IEA electronic annotation; ISS sequence or structural similarity

Catalysis of the reaction: 3',5'-cyclic AMP + H2O = AMP + H+.

Genes annotated directly (6):
- PDE8A (phosphodiesterase 8A): enables, IBA; IEA
- PDE1A (phosphodiesterase 1A): enables, IEA; ISS
- PDE3B (phosphodiesterase 3B): enables, IBA; IEA
- PDE2A (phosphodiesterase 2A): enables, IDA PMID:1654333; EXP PMID:6276403; IEA; ISS; 1 more
- PDE3A (phosphodiesterase 3A): enables, IBA; IEA
- PDE1B (phosphodiesterase 1B): enables, IDA PMID:1326531; IEA

Genes annotated directly: enables, IEA; IBA (5):
- PDE7B (phosphodiesterase 7B)
- PDE11A (phosphodiesterase 11A)
- PDE4C (phosphodiesterase 4C)
- PDE8B (phosphodiesterase 8B)
- PDE4A (phosphodiesterase 4A)

Genes annotated directly: enables, IEA (6):
PDE7A, PDE10A, PDE4B, PDE1C, PRUNE1, PDE4D

Genes annotated directly: enables, IBA (4):
PDE5A, PDE6A, PDE6B, PDE6C

Identifier: GO:0004115
Synonyms: 3',5' cAMP-specific phosphodiesterase activity; 3',5'-cAMP-specific phosphodiesterase activity; 3',5'-cyclic-AMP-specific phosphodiesterase activity; adenosine 3',5'-cyclophosphate-specific phosphodiesterase activity; cAMP-specific phosphodiesterase activity; cyclic AMP-specific phosphodiesterase activity
Parent terms: is a 3',5'-cyclic-nucleotide phosphodiesterase activity
Child terms with annotated genes: calmodulin-activated dual specificity 3',5'-cyclic-GMP, 3',5'-cyclic-AMP phosphodiesterase activity (2)
